Organism: Rattus norvegicus
Source: NCI-Nature Pathway Interaction Database, Enrichment Map gene sets
Note: members projected from human orthologs

Genes (8):
Chrna1 Rab3gap2 Snap25 Stx1a Stxbp1 Syt1 Unc13b Vamp2

Pathway: Effects of Botulinum toxin
